# colistin

Organism: Homo sapiens
Source: DrugCentral

Targets (6):
- FYN (FYN proto-oncogene, Src family tyrosine kinase): pIC50 6.018; kinase
- ERBB2 (erb-b2 receptor tyrosine kinase 2): pIC50 5.652; kinase
- MC4R (melanocortin 4 receptor): pKi 6.092; gpcr
- MC3R (melanocortin 3 receptor): pKi 6.775; gpcr
- MC5R (melanocortin 5 receptor): pKi 6.604; gpcr
- EGFR (epidermal growth factor receptor): pIC50 5.824; kinase
